# gallbladder adenocarcinoma

Organism: Xenopus tropicalis
Source: Alliance of Genome Resources disease annotations
Evidence codes: IEA electronic annotation

A gallbladder carcinoma that derives from epithelial cells of glandular origin.

Associated genes (4):
- ace (angiotensin I converting enzyme): implicated via orthology, IEA based on ACE (Hsa)
- cdk1 (cyclin-dependent kinase 1): marker via orthology, IEA based on CDK1 (Hsa)
- ddr2 (discoidin domain receptor tyrosine kinase 2): implicated via orthology, IEA based on DDR2 (Hsa)
- ifitm1 (interferon induced transmembrane protein 1): implicated via orthology, IEA based on IFITM1 (Hsa)

Identifier: DOID:3500
Synonyms: adenocarcinoma of the gallbladder
Parent terms: is a adenocarcinoma; is a gallbladder carcinoma
